Disease: PARKINSON DISEASE, LATE-ONSET
Species: Homo sapiens
Database: Comparative Toxicogenomics Database
Identifier: OMIM:168600

Marker or mechanism genes (10):
- ADH1C (alcohol dehydrogenase 1C (class I), gamma polypeptide): OMIM 168600
- ATXN2 (ataxin 2): OMIM 168600
- ATXN3 (ataxin 3): OMIM 168600
- ATXN8OS (ATXN8 opposite strand lncRNA): OMIM 168600
- GBA1 (glucosylceramidase beta 1): OMIM 168600
- MAPT (microtubule associated protein tau): OMIM 168600
- MT-TT (mitochondrially encoded tRNA threonine): OMIM 168600
- NR4A2 (nuclear receptor subfamily 4 group A member 2): OMIM 168600
- SNCAIP (synuclein alpha interacting protein): OMIM 168600
- TBP (TATA-box binding protein): OMIM 168600
